Organism: Mus musculus
Source: miEAA, miRTarBase mature

microRNAs (10):
- mmu-miR-105
- mmu-miR-150-5p
- mmu-miR-1896
- mmu-miR-291b-3p
- mmu-miR-3064-5p
- mmu-miR-3085-3p
- mmu-miR-3087-3p
- mmu-miR-331-3p
- mmu-miR-3470b
- mmu-miR-5127

microRNA set: AY074887
